PAK-1 protein kinase (PAK1)
Therapeutic Target Database, literature-reported target

Gene: PAK1
Synonyms: p65-PAK; p21-activated kinase 1; Serine/threonine-protein kinase PAK 1; PAK-1; Alpha-PAK
Class: Kinase
EC number: EC 2.7.11.1
Function: Can directly phosphorylate BAD and protects cells against apoptosis. Activated by interaction with CDC42 and RAC1. Functions as GTPase effector that links the Rho-related GTPases CDC42 and RAC1 to the JNK MAP kinase pathway. Phosphorylates and activates MAP2K1, and thereby mediates activation of downstream MAP kinases. Involved in the reorganization of the actin cytoskeleton, actin stress fibers and of focal adhesion complexes. Phosphorylates the tubulin chaperone TBCB and thereby plays a role in the regulation of microtubule biogenesis and organization of the tubulin cytoskeleton. Plays a role in the regulation of insulin secretion in response to elevated glucose levels. Part of a ternary complex that contains PAK1, DVL1 and MUSK that is important for MUSK-dependent regulation of AChR clustering during the formation of the neuromuscular junction (NMJ). Activity is inhibited in cells undergoing apoptosis, potentially due to binding of CDC2L1 and CDC2L2. Phosphorylates MYL9/MLC2. Phosphorylates RAF1 at 'Ser-338' and 'Ser-339' resulting in: activation of RAF1, stimulation of RAF1 translocation to mitochondria, phosphorylation of BAD by RAF1, and RAF1 binding to BCL2. Phosphorylates SNAI1 at 'Ser-246' promoting its transcriptional repressor activity by increasing its accumulation in the nucleus. In podocytes, promotes NR3C2 nuclear localization. Required for atypical chemokine receptor ACKR2-induced phosphorylation of LIMK1 and cofilin (CFL1) and for the up-regulation of ACKR2 from endosomal compartment to cell membrane, increasing its efficiency in chemokine uptake and degradation. In synapses, seems to mediate the regulation of F-actin cluster formation performed by SHANK3, maybe through CFL1 phosphorylation and inactivation. Plays a role in RUFY3-mediated facilitating gastric cancer cells migration and invasion. In response to DNA damage, phosphorylates MORC2 which activates its ATPase activity and facilitates chromatin remodeling. Protein kinase involved in intracellular signaling pathways downstream of integrins and receptor-type kinases that plays an important role in cytoskeleton dynamics, in cell adhesion, migration, proliferation, apoptosis, mitosis, and in vesicle-mediated transport processes.

Drugs by highest clinical status
Investigative: Il-94 (inhibitor); PMID20005102C1 (inhibitor); RKI-1447 (inhibitor)
